microRNA set: NONHSAG012847
Species: Homo sapiens
Database: miEAA, NPInter mature

microRNAs (12):
hsa-miR-190a-5p hsa-miR-5590-3p hsa-miR-485-3p hsa-miR-224-5p hsa-miR-381-3p hsa-miR-486-3p hsa-miR-300 hsa-miR-410-3p hsa-miR-876-5p hsa-miR-433-3p hsa-miR-3167 hsa-miR-539-3p
